late endosome
Candidozyma auris, Gene Ontology annotations

A prelysosomal endocytic organelle differentiated from early endosomes by lower lumenal pH and different protein composition. Late endosomes are more spherical than early endosomes and are mostly juxtanuclear, being concentrated near the microtubule organizing center.

Identifier: GO:0005770
Synonyms: prevacuolar compartment
Parent terms: is a endosome
Child terms with annotated genes: multivesicular body (2); late endosome membrane (1)
Aspect: cellular component
Evidence codes: IEA electronic annotation

Genes annotated directly (1):
- B9J08_003473: located in, IEA

Further genes annotated to more specific terms (3):
B9J08_000023 B9J08_000602 B9J08_003344
